GO term: response to immobilization stress
Species: Gallus gallus
Database: Gene Ontology annotations
Description: Any process that results in a change in state or activity of a cell or an organism (in terms of movement, secretion, enzyme production, gene expression, etc.) as a result of being rendered immobile.
Identifier: GO:0035902
Synonyms: response to immobilisation stress
Parent terms: is a response to stress
Aspect: biological process
Evidence codes: IEA electronic annotation

Genes annotated directly (1):
- LRP11 (LDL receptor related protein 11): involved in, IEA
